# PD228602

Organism: Homo sapiens
Source: Probes & Drugs

Targets (14):
- HPGD (15-hydroxyprostaglandin dehydrogenase): biochemical pActivity 5.15
- FBXO3 (F-box protein 3): biochemical pActivity 6.1
- RGS12 (regulator of G protein signaling 12): biochemical pActivity 4.9
- HSD17B10 (hydroxysteroid 17-beta dehydrogenase 10): biochemical pActivity 5.35
- AMPC: biochemical pActivity 5.4
- FTL (ferritin light chain): biochemical pActivity 4.75
- ALDH1A1 (aldehyde dehydrogenase 1 family member A1): biochemical pActivity 5.1
- FFP: biochemical pActivity 5.3
- ALOX15 (arachidonate 15-lipoxygenase): biochemical pActivity 5.5
- KDM4E (lysine demethylase 4E): biochemical pActivity 4.45
- NPC1 (NPC intracellular cholesterol transporter 1): biochemical pActivity 5.35
- TGR: biochemical pActivity 5.05
- ALOX12 (arachidonate 12-lipoxygenase, 12S type): biochemical pActivity 4.5
- MAPT (microtubule associated protein tau): biochemical pActivity 4.53
